Organism: Homo sapiens
Source: Rat Genome Database disease ontology annotations
Evidence codes: EXP inferred from experiment; IAGP association of genotype and phenotype

Genes annotated directly (1):
- EPCAM (epithelial cell adhesion molecule): EXP from CTD; IAGP from OMIM; IAGP from ClinVar PMID:20683652; 2 more

Disease: hereditary nonpolyposis colorectal cancer type 8
A Lynch syndrome that has material basis in heterozygous deletion of the 3' part of the EPCAM gene and intergenic regions adjacent to the MSH2 gene on chromosome 2p21. This results in transcriptional read-through and silencing of MSH2 in tissues expressing EPCAM.
Identifier: DOID:0070270
Synonyms: HNPCC8; LYNCH SYNDROME 8
Parent terms: is a chromosomal deletion syndrome; is a Lynch syndrome
